decreased urine chloride ion level
Mus musculus (genes given as human orthologs), Harmonizome dataset MPO Gene-Phenotype Associations

abnormally low amounts of chloride ion in the urine (Mammalian Phenotype Ontology, MP_0011460)

Link: http://www.informatics.jax.org/searches/Phat.cgi?id=MP:0011460
Set type: phenotype
Association: gene-phenotype associations from phenotyping studies of knockout mice
Measurement: association by various assays depending on phenotype

Genes (8):
- STK39 (serine/threonine kinase 39)
- TGFB1 (transforming growth factor beta 1)
- SPP1 (secreted phosphoprotein 1)
- UPK2 (uroplakin 2)
- AKR1B1 (aldo-keto reductase family 1 member B)
- SLC12A3 (solute carrier family 12 member 3)
- ADAMTS1 (ADAM metallopeptidase with thrombospondin type 1 motif 1)
- ADCY6 (adenylate cyclase 6)
